Organism: Homo sapiens
Source: Enrichr library Virus-Host PPI P-HIPSTer 2020
Set type: human proteins that interact, or are predicted to interact, with a virus or viral protein
Resource: http://phipster.org/

Genes (14):
- YWHAH (tyrosine 3-monooxygenase/tryptophan 5-monooxygenase activation protein eta)
- SFN (stratifin)
- YWHAG (tyrosine 3-monooxygenase/tryptophan 5-monooxygenase activation protein gamma)
- TP53 (tumor protein p53)
- YWHAE (tyrosine 3-monooxygenase/tryptophan 5-monooxygenase activation protein epsilon)
- YWHAB (tyrosine 3-monooxygenase/tryptophan 5-monooxygenase activation protein beta)
- NPM1 (nucleophosmin 1)
- GRB2 (growth factor receptor bound protein 2)
- YWHAQ (tyrosine 3-monooxygenase/tryptophan 5-monooxygenase activation protein theta)
- FN1 (fibronectin 1)
- ELAVL1 (ELAV like RNA binding protein 1)
- STAT1 (signal transducer and activator of transcription 1)
- STAT3 (signal transducer and activator of transcription 3)
- YWHAZ (tyrosine 3-monooxygenase/tryptophan 5-monooxygenase activation protein zeta)

Set: Hepatitis C virus genotype 3 NS5B RNA-dependent RNA polymerase
